Wnt signaling, non-canonical pathway
Rattus norvegicus, Rat Genome Database Pathway Ontology annotations

The non-canonical Wnt signaling pathway groups the various Wnt signaling routes that are beta-catenin-independent.

Identifier: PW:0000597
Parent terms: is a Wnt signaling pathway
Child terms with annotated genes: the Wnt/calcium signaling pathway (1); Wnt signaling, the planar cell polarity pathway (14)
Evidence codes: IMP mutant phenotype; ISO sequence orthology

Genes annotated directly (2):
- Tmem67 (transmembrane protein 67): ISO PMID:26035863
- Wnt7a (Wnt family member 7A): IMP PMID:18567805

Genes annotated directly: ISO from PID (33):
Wnt5a, Flna, Tab1, Setdb1, Rock1, Dvl1, Ror2, Prkcz, Rac1, Arrb2, Camk2a, Fzd6, Cdc42, Chd7, Fzd7, Mapk10, Mapk9, Mapk8, Dvl2, Pparg, Map3k7, Csnk1a1, Yes1, Rhoa, Cthrc1,
Fzd5, Tab2, Daam1, Dvl3, Nfatc2, Cdk15, Fzd2, Nlk

Further genes annotated to more specific terms (9):
Celsr1, Fzd3, Prickle1, Prickle2, Ptk7, Scrib, Vangl2, Wnt11, Wnt7b
